Curated Gene Ontology annotations of one organism
Evidence codes: ISS sequence or structural similarity

cytoplasmic translation (biological process, GO:0002181)
- rps29 (Small ribosomal subunit protein uS14): involved in, ISS

zinc ion binding (molecular function, GO:0008270)
- rps29: enables, ISS

cytoplasm (cellular component, GO:0005737)
- rpl27 (Large ribosomal subunit protein eL27): located in, ISS
- rps29: located in, ISS
- rpl35 (Large ribosomal subunit protein uL29): located in, ISS

cytoplasmic side of rough endoplasmic reticulum membrane (cellular component, GO:0098556)
- rpl27: located in, ISS
- rps29: located in, ISS

cytosolic small ribosomal subunit (cellular component, GO:0022627)
- rps29: part of, ISS

large ribosomal subunit (cellular component, GO:0015934)
- rpl27: part of, ISS

ribosome (cellular component, GO:0005840)
- rps29: part of, ISS

rough endoplasmic reticulum (cellular component, GO:0005791)
- rpl27: located in, ISS
- rps29: located in, ISS

Organism: Hippocampus comes
